Organism: Pseudomonas aeruginosa PAO1
Source: Gene Ontology annotations
Aspect: biological process
Evidence codes: IDA direct assay

Genes annotated directly (1):
- PA0572 (hypothetical protein): involved in, IDA PMID:22309196

GO term: negative regulation of leukocyte tethering or rolling
Any process that stops, prevents or reduces the frequency, rate or extent of leukocyte tethering or rolling.
Identifier: GO:1903237
Synonyms: down regulation of leukocyte tethering or rolling; down-regulation of leukocyte tethering or rolling; downregulation of leukocyte tethering or rolling
Parent terms: is a negative regulation of cellular extravasation; is a regulation of leukocyte tethering or rolling; is a negative regulation of leukocyte adhesion to vascular endothelial cell
Regulates: negatively regulates leukocyte tethering or rolling
